Rabggta
Mus musculus, miEAA, miRTarBase mature

microRNAs (5):
mmu-miR-717 mmu-miR-1895 mmu-miR-3473c mmu-miR-126a-5p mmu-miR-3097-3p
